PMC11527441-jci-134-181802-s027.xlsx-ST12-genecodeinfo_KLF6
Homo sapiens, Harmonizome dataset Rummagene Transcription Factor Associations 2026

Study: PMC11527441
Set type: transcription factor
Association: gene-transcription factor associations from automated text-mining of biomedical literature
Measurement: association by text-mining

Genes (42):
- ABO (ABO, alpha 1-3-N-acetylgalactosaminyltransferase and alpha 1-3-galactosyltransferase)
- ACE (angiotensin I converting enzyme)
- C1QTNF9 (C1q and TNF related 9)
- CCL18 (C-C motif chemokine ligand 18)
- CD163L1 (CD163 molecule like 1)
- CD244 (CD244 molecule)
- CD36 (CD36 molecule (CD36 blood group))
- CD58 (CD58 molecule)
- CFHR5 (complement factor H related 5)
- CNTN5 (contactin 5)
- CPM (carboxypeptidase M)
- CTSS (cathepsin S)
- FAM234A (family with sequence similarity 234 member A)
- FCRL2 (Fc receptor like 2)
- FCRL6 (Fc receptor like 6)
- FUT9 (fucosyltransferase 9)
- GC (GC vitamin D binding protein)
- GGT1 (gamma-glutamyltransferase 1)
- GGT5 (gamma-glutamyltransferase 5)
- IL33R (interleukin 33 receptor)
- IL34 (interleukin 34)
- IL6R (interleukin 6 receptor)
- KNG1 (kininogen 1)
- LGALS3BP (galectin 3 binding protein)
- LILRB5 (leukocyte immunoglobulin like receptor B5)
- LPL (lipoprotein lipase)
- LRPAP1 (LDL receptor related protein associated protein 1)
- MAP3K2 (mitogen-activated protein kinase kinase kinase 2)
- METTL25B (methyltransferase like 25B)
- MLH3 (mutL homolog 3)
- PCSK9 (proprotein convertase subtilisin/kexin type 9)
- PNLIPRP2 (pancreatic lipase related protein 2 (gene/pseudogene))
- PROCR (protein C receptor)
- RAB40C (RAB40C, member RAS oncogene family)
- SLAMF7 (SLAM family member 7)
- SLAMF8 (SLAM family member 8)
- SMPDL3A (sphingomyelin phosphodiesterase acid like 3A)
- TARS2 (threonyl-tRNA synthetase 2, mitochondrial)
- TCN1 (transcobalamin 1)
- TF (transferrin)
- TIMD4 (T cell immunoglobulin and mucin domain containing 4)
- TPP1 (tripeptidyl peptidase 1)
